# exocrine pancreas

Organism: Danio rerio
Source: ZFIN single-gene phenotypes, by affected structure or process
Aspect: zebrafish anatomy

The exocrine pancreas is a diffuse organ composed of a branching network of ducts and associated acinar glands that manufacture the proteolytic enzymes and bicarbonate required for digestion.

Genes whose perturbation gives this phenotype (98):
- ahctf1 (AT-hook containing transcription factor 1): (morphology) WT + MO1-ahctf1 + MO2-ahctf1 ZDB-PUB-081105-5
- ahcy (adenosylhomocysteinase): (quality) ahcy<p14nb> ZDB-PUB-060503-2
- bbs1 (Bardet-Biedl syndrome 1): (decreased area) jh1Tg; jh2Tg + MO1-bbs1 ZDB-PUB-151024-3
- bbs4 (Bardet-Biedl syndrome 4): (decreased area) jh1Tg; jh2Tg + MO5-bbs4 ZDB-PUB-151024-3
- bhlha15 (basic helix-loop-helix family, member a15): (disorganized) WT + MO1-bhlha15 ZDB-PUB-070614-16
- bhmt (betaine--homocysteine S-methyltransferase): (decreased size) WT + MO2-bhmt ZDB-PUB-111013-4; (decreased size) WT + MO3-bhmt ZDB-PUB-111013-4; (decreased size) WT + MO1-bhmt ZDB-PUB-111013-4
- bms1 (BMS1 ribosome biogenesis factor): (decreased size) bms1<sq163/sq163> ZDB-PUB-121010-24
- cdc16 (cell division cycle 16 homolog (S. cerevisiae)): (decreased length) cdc16<s517/s517>; s854Tg/s854Tg ZDB-PUB-061227-18; (retracted) cdc16<s517/s517>; s854Tg/s854Tg ZDB-PUB-061227-18; (degenerate) cdc16<s517/s517>; s854Tg/s854Tg ZDB-PUB-061227-18
- cdc26 (cell division cycle 26 homolog): (retracted) cdc26<s109/s109>; s854Tg/s854Tg ZDB-PUB-061227-18; (degenerate) cdc26<s109/s109>; s854Tg/s854Tg ZDB-PUB-061227-18; (decreased length) cdc26<s109/s109>; s854Tg/s854Tg ZDB-PUB-061227-18
- cdk5 (cyclin dependent kinase 5): (pancreatic B cell increased amount) cdk5<ki110/ki110>; s960Tg ZDB-PUB-171008-2
- cdx1b (caudal type homeobox 1 b): (decreased size) WT + MO1-cdx1b ZDB-PUB-080226-5
- cdx4 (caudal type homeobox 4): (mislocalised posteriorly) cdx4<hi2188aTg/hi2188aTg> ZDB-PUB-080226-20
- cftr (CF transmembrane conductance regulator): (central region lacks all parts of type pancreatic acinar cell) cftr<pd1049/pd1049> (AB) ZDB-PUB-150117-5; (fibrillary) cftr<pd1049/pd1049> (AB) ZDB-PUB-150117-5; (degenerate) cftr<pd1049/pd1049>; gz15Tg; m1018Tg ZDB-PUB-150117-5
- ciao3 (cytosolic iron-sulfur assembly component 3): (decreased amount) narfl<ihb166/ihb166> ZDB-PUB-191106-7; (spatial pattern) narfl<ihb166/ihb166> ZDB-PUB-191106-7; (spatial pattern) narfl<ihb379/ihb379> ZDB-PUB-191106-7; 1 more
- cobll1a (cordon-bleu WH2 repeat protein like 1a): (decreased distribution) cobll1a<hn17/hn17> (TU) ZDB-PUB-240503-14
- cse1l (chromosome segregation 1 like): (degenerate) cse1l<s866/s866>; gz15Tg ZDB-PUB-101018-11
- ddx46 (DEAD-box helicase 46): (decreased size) ddx46<ha4/ha4> (AB) ZDB-PUB-120327-7; (decreased size) ddx46<hi2137Tg/hi2137Tg> ZDB-PUB-120327-7; (decreased size) ddx46<ha4/+>; ddx46<hi2137Tg/+> ZDB-PUB-120327-7
- dhps (deoxyhypusine synthase): (decreased length) WT + MO1-dhps ZDB-PUB-150825-54; (decreased length) jh1Tg + MO1-dhps ZDB-PUB-150825-54; (decreased length) jh1Tg + MO1-dhps ZDB-PUB-250121-24
- djm: (quality) djm<p26nb> ZDB-PUB-060503-2
- dnmt1 (DNA methyltransferase 1): (aplastic) dnmt1<s872/s872>; gz15Tg; jh1Tg ZDB-PUB-090731-2; (aplastic) dnmt1<s904/s904>; gz15Tg ZDB-PUB-090731-2; (decreased size) dnmt1<s904/s904>; gz15Tg ZDB-PUB-090731-2; 9 more
- dre-mir-462 (microRNA 462): (spatial pattern) AB + MO1-dre-mir-462 ZDB-PUB-200403-150; (decreased size) AB + MO1-dre-mir-462 ZDB-PUB-200403-150
- dre-mir-731 (microRNA 731): (decreased size) AB + MO1-dre-mir-731 ZDB-PUB-200403-150
- eed (embryonic ectoderm development): (decreased size) eed<ul4/ul4> (TU) ZDB-PUB-211129-62; (decreased distribution) eed<ul4/ul4> (TU) ZDB-PUB-211129-62
- epas1b (endothelial PAS domain protein 1b): (decreased size) WT + MO1-epas1b ZDB-PUB-140708-1
- ercc2 (ERCC excision repair 2, TFIIH core complex helicase subunit): (decreased amount) ercc2<whu312/whu312> ZDB-PUB-220907-37; (hypoplastic) ercc2<whu312/whu312>; gz15Tg ZDB-PUB-220907-37
- ezh2 (enhancer of zeste 2 polycomb repressive complex 2 subunit): (absent) ezh2<hu5670/hu5670> ZDB-PUB-160506-10; (decreased amount) ezh2<ul2/ul2> ZDB-PUB-170910-3; (decreased size) ezh2<ul2/ul2> ZDB-PUB-170910-3
- fgf10b (fibroblast growth factor 10b): (decreased length) gz15Tg + MO4-fgf10b ZDB-PUB-141019-4
- foxa2 (forkhead box A2): (decreased size) gz2Tg; gz4Tg; m1018Tg + MO1-foxa2 ZDB-PUB-080414-12
- gdf11 (growth differentiation factor 11): (increased size) WT + MO1-gdf11 ZDB-PUB-080331-6
- gdpd5a (glycerophosphodiester phosphodiesterase domain containing 5a): (decreased amount) WT + MO1-gdpd5a ZDB-PUB-171206-2
- gdpd5b (glycerophosphodiester phosphodiesterase domain containing 5b): (decreased amount) WT + MO1-gdpd5b ZDB-PUB-171206-2; (spatial pattern) WT + MO1-gdpd5b ZDB-PUB-171206-2
- gfer (growth factor, augmenter of liver regeneration (ERV1 homolog, S. cerevisiae)): (decreased size) gz15Tg + MO1-gfer ZDB-PUB-120202-15
- grna (granulin a): (decreased size) WT + MO5-grna + MO6-grna ZDB-PUB-101027-24
- hdac1 (histone deacetylase 1): (decreased distribution) hdac1<hi1618Tg/hi1618Tg> ZDB-PUB-110214-16; (decreased distribution) AB + MO1-hdac1 ZDB-PUB-110214-16; (growth decreased occurrence) hdac1<hi1618Tg/hi1618Tg> ZDB-PUB-110214-16; 6 more
- hhex (hematopoietically expressed homeobox): (absent) hhex<zju17/zju17> ZDB-PUB-181115-13; (absent) jh1Tg; jh2Tg + MO3-hhex ZDB-PUB-160311-1; (absent) hhex<zju16/zju16> ZDB-PUB-181115-13; 1 more
- jag2b (jagged canonical Notch ligand 2b): (endodermal cell decreased amount) jag2b<hu3425/hu3425>; um14Tg ZDB-PUB-171005-6; (canonical Wnt signaling pathway decreased occurrence) jag2b<hu3425/hu3425>; um14Tg ZDB-PUB-171005-6
- klf6a (KLF transcription factor 6a): (decreased size) WT + MO3-klf6a ZDB-PUB-100504-13
- lnx2a (ligand of numb-protein X 2a): (decreased distribution) lnx2a<y447/y447> ZDB-PUB-150924-11; (decreased distribution) AB + MO1-lnx2a ZDB-PUB-150924-11; (decreased amount) lnx2a<y447/y447> ZDB-PUB-150924-11; 1 more
- ltv1 (LTV1 ribosome biogenesis factor): (cell population proliferation decreased process quality) ltv1<swu54/swu54>; jh1Tg (TU) ZDB-PUB-211026-10
- med12 (mediator complex subunit 12): (increased amount) med12<s435/s435>; gz2Tg; gz4Tg; m1018Tg ZDB-PUB-080414-12; (morphology) med12<s435/s435>; gz2Tg; gz4Tg; m1018Tg ZDB-PUB-080414-12
- met (MET proto-oncogene, receptor tyrosine kinase): (cell migration disrupted) met<s908/s908>; jh1Tg ZDB-PUB-130729-3
- mid1ip1b (MID1 interacting protein 1b): (spatial pattern) WT + MO1-mid1ip1b ZDB-PUB-180904-2; (decreased size) WT + MO1-mid1ip1b ZDB-PUB-180904-2; (position) WT + MO1-mid1ip1b ZDB-PUB-180904-2
- mms: (quality) mms<p13cv> ZDB-PUB-060503-2
- mpc1 (mitochondrial pyruvate carrier 1): (decreased amount) TU + MO1-mpc1 ZDB-PUB-170412-6
- mphosph10 (M-phase phosphoprotein 10 (U3 small nucleolar ribonucleoprotein)): (decreased amount) mphosph10<zju10/zju10> ZDB-PUB-190219-8
- nol9 (nucleolar protein 9): (mitochondrion increased size) nol9<sa1022/sa1022> ZDB-PUB-151202-3; (decreased amount) nol9<sa1022/sa1022>; jh1Tg; jh2Tg ZDB-PUB-151202-3; (zymogen granule decreased amount) nol9<sa1022/sa1022> ZDB-PUB-151202-3; 7 more
- nom1 (nucleolar protein with MIF4G domain 1): (cell population proliferation decreased occurrence) jh1Tg + MO1-nom1 ZDB-PUB-140627-4; (decreased size) nom1<zf591/zf591> ZDB-PUB-140627-4; (decreased size) TU + MO1-nom1 ZDB-PUB-140627-4
- nor: (aplastic) nor<m264/m264> (AB) ZDB-PUB-970210-28
- nr5a2 (nuclear receptor subfamily 5, group A, member 2): (decreased size) nr5a2<oz3/oz3> ZDB-PUB-160731-1; (cell decreased amount) gz2Tg + MO2-nr5a2 ZDB-PUB-160731-1; (decreased size) nr5a2<ihb193/ihb193>; gz15Tg ZDB-PUB-170624-12; 6 more
- nup133 (nucleoporin 133): (mislocalised) li1Tg + MO2-nup133 + MO3-nup133 ZDB-PUB-190322-5
- pbx4 (pre-B-cell leukemia transcription factor 4): (mislocalised anteriorly) pbx4<b557/b557> ZDB-PUB-070212-42
- pcxb (pyruvate carboxylase b): (decreased amount) TU + MO1-pcxb ZDB-PUB-170412-6
- pdha1a (pyruvate dehydrogenase E1 subunit alpha 1a): (decreased amount) TU + MO1-pdha1a ZDB-PUB-170412-6
- pdx1 (pancreatic and duodenal homeobox 1): (polarity) pdx1<sa280/sa280> ZDB-PUB-150919-1; (disorganized) pdx1<sa280/sa280> ZDB-PUB-150919-1; (hypoplastic) WT + MO1-pdx1 ZDB-PUB-010807-13
- pes1 (pescadillo ribosomal biogenesis factor 1): (decreased size) pes<hi2Tg/hi2Tg>; jh1Tg; jh2Tg ZDB-PUB-120809-10
- pie: (aplastic) pie<m497/m497> (AB) ZDB-PUB-970210-28
- polr3b (polymerase (RNA) III (DNA directed) polypeptide B): (decreased size) WT + MO2-polr3b ZDB-PUB-071210-2; (decreased size) polr3b<m74/m74> ZDB-PUB-071210-2; (decreased size) WT + MO1-polr3b ZDB-PUB-071210-2; 2 more
- ppdpfa (pancreatic progenitor cell differentiation and proliferation factor a): (morphology) AB + MO1-ppdpfa ZDB-PUB-081218-9; (morphology) AB + MO2-ppdpfa ZDB-PUB-081218-9
- ppp1r12a (protein phosphatase 1, regulatory subunit 12A): (decreased size) ppp1r12a<sq181/sq181> (AB) ZDB-PUB-080915-1; (absent) ppp1r12a<sq181/sq181> ZDB-PUB-191111-10; (aplastic) ppp1r12a<sq181/sq181> (AB) ZDB-PUB-080915-1; 2 more
- prickle1a (prickle homolog 1a): (mislocalised) WT + MO4-prickle1a ZDB-PUB-110119-7
- ptf1a (pancreas associated transcription factor 1a): (aplastic) AB + MO2-ptf1a ZDB-PUB-081218-9
- ptger2a (prostaglandin E receptor 2a (subtype EP2)): (decreased size) WT + MO1-ptger2a + MO2-ptger2a ZDB-PUB-140509-2; (decreased distribution) WT + MO1-ptger2a + MO2-ptger2a ZDB-PUB-140509-2
- ptger4a (prostaglandin E receptor 4 (subtype EP4) a): (decreased size) zf578Tg + MO1-ptger4a + MO2-ptger4a ZDB-PUB-140509-2; (decreased size) WT + MO1-ptger4a + MO2-ptger4a ZDB-PUB-140509-2; (decreased distribution) WT + MO1-ptger4a + MO2-ptger4a ZDB-PUB-140509-2
- ptgs1 (prostaglandin-endoperoxide synthase 1): (decreased distribution) WT + MO1-ptgs1 + MO2-ptgs1 ZDB-PUB-140509-2; (decreased size) WT + MO1-ptgs1 + MO2-ptgs1 ZDB-PUB-140509-2; (decreased size) zf578Tg + MO1-ptgs1 + MO2-ptgs1 ZDB-PUB-140509-2
- ptgs2a (prostaglandin-endoperoxide synthase 2a): (decreased size) zf578Tg + MO1-ptgs2a + MO2-ptgs2a ZDB-PUB-140509-2; (decreased distribution) WT + MO1-ptgs2a + MO2-ptgs2a ZDB-PUB-140509-2; (decreased size) WT + MO1-ptgs2a + MO2-ptgs2a ZDB-PUB-140509-2
- rbm19 (RNA binding motif protein 19): (aplastic) rbm19<fw07g/fw07g> (TL) ZDB-PUB-030728-19
- rcl1 (RNA terminal phosphate cyclase-like 1): (decreased distribution) rcl1<hi2452Tg/hi2452Tg> (AB) ZDB-PUB-210522-5; (decreased size) rcl1<hi2452Tg/hi2452Tg> (AB) ZDB-PUB-210522-5; (decreased distribution) rcl1<zju1/zju1> (AB) ZDB-PUB-210522-5; 1 more
- rnf2 (ring finger protein 2): (decreased distribution) rnf2<ibl31/ibl31> (TL) ZDB-PUB-190315-4
- rpl3 (ribosomal protein L3): (decreased size) WT + MO1-rpl3 ZDB-PUB-120809-10
- ruvbl2 (RuvB-like AAA ATPase 2): (decreased size) ruvbl2<fw039k/fw039k> ZDB-PUB-021204-1
- sart3 (spliceosome associated factor 3, U4/U6 recycling protein): (decreased size) sart3<cz3/cz3> (AB) ZDB-PUB-070413-2
- sbds (SBDS ribosome maturation factor): (morphology) AB/TU + MO3-sbds ZDB-PUB-080327-7; (decreased size) jh1Tg; jh2Tg + MO3-tp53 + MO4-sbds ZDB-PUB-120809-10; (morphology) AB/TU + MO2-sbds ZDB-PUB-080327-7; 4 more
- sec13 (SEC13 homolog, nuclear pore and COPII coat complex component): (decreased size) sec13<sq198/sq198> (AB) ZDB-PUB-120529-7
- sec31a (SEC31 homolog A, COPII coat complex component): (decreased size) AB + MO1-sec31a ZDB-PUB-120529-7
- septin15 (septin 15): (decreased length) WT + MO1-septin15 ZDB-PUB-160427-3; (malformed) jh1Tg + MO1-septin15 ZDB-PUB-160427-3; (mislocalised) nl1Tg + MO1-septin15 ZDB-PUB-160427-3
- si:ch211-185a18.2 (si:ch211-185a18.2): (mislocalised) si:ch211-185a18.2<i265>; si:ch211-185a18.2<i262/+> ZDB-PUB-111114-3; (absent) si:ch211-185a18.2<i264/+>; si:ch211-185a18.2<i265>; si:ch211-185a18.2<i262/+> ZDB-PUB-111114-3; (bilateral symmetry) si:ch211-185a18.2<i265>; si:ch211-185a18.2<i262/+> ZDB-PUB-111114-3
- smc2 (structural maintenance of chromosomes 2): (decreased distribution) smc2<zf3797/zf3797> (AB) ZDB-PUB-210929-8
- smo (smoothened, frizzled class receptor): (spatial pattern) smo<b641/b641>; gz15Tg ZDB-PUB-210605-13
- snapc4 (small nuclear RNA activating complex, polypeptide 4): (degenerate) snapc4<s445/s445>; s854Tg ZDB-PUB-120111-24; (decreased thickness) snapc4<s445/s445>; s854Tg ZDB-PUB-120111-24
- srm (spermidine synthase): (decreased distribution) srm<t26743/t26743> (TU) ZDB-PUB-160525-12
- sst2 (somatostatin 2): (aplastic) sst<m311/m311> (AB) ZDB-PUB-970210-28
- suv39h1a (SUV39H1 histone lysine methyltransferase a): (undifferentiated) WT + MO1-suv39h1a ZDB-PUB-061222-14
- swd: (quality) swd<p82mf> ZDB-PUB-060503-2; (hypoplastic) swd<p75fm/p75fm> ZDB-PUB-110103-15; (hypoplastic) swd<p82mf/p82mf> ZDB-PUB-110103-15; 1 more
- tbl3 (transducin beta like 3): (hypoplastic) WT + MO2-tbl3 ZDB-PUB-120605-3; (hypoplastic) WT + MO1-tbl3 ZDB-PUB-120605-3
- tcf7l2 (transcription factor 7 like 2): (morphology) tcf7l2<zf55/zf55>; ia6Tg ZDB-PUB-170831-5; (decreased amount) tcf7l2<zf55/zf55>; ia6Tg ZDB-PUB-170831-5; (decreased amount) tcf7l2<zf55/zf55>; ml19Tg ZDB-PUB-170831-5; 2 more
- trpm7 (transient receptor potential cation channel, subfamily M, member 7): (hypoplastic) AB + MO2-trpm7 ZDB-PUB-110103-15; (hypoplastic) trpm7<j124e1/j124e1> ZDB-PUB-110103-15; (hypoplastic) trpm7<b508/b508> ZDB-PUB-110103-15
- unm_m1191: (decreased size) unm_m1191<m1191/m1191> ZDB-PUB-100210-1
- unm_m1192: (decreased size) unm_m1192<m1192/m1192> ZDB-PUB-100210-1
- unm_m1193: (decreased size) unm_m1193<m1193/m1193> ZDB-PUB-100210-1
- unm_m1194: (decreased size) unm_m1194<m1194/m1194> ZDB-PUB-100210-1
- unm_m1195: (decreased size) unm_m1195<m1195/m1195> ZDB-PUB-100210-1
- unm_m750: (decreased size) unm_m750<m750/m750> (AB) ZDB-PUB-970210-28
- urb1 (URB1 ribosome biogenesis homolog): (decreased distribution) urb1<cq31/cq31>; jh1Tg ZDB-PUB-171219-3; (decreased size) urb1<cq31/cq31>; cq32Tg ZDB-PUB-171219-3; (decreased size) urb1<cq31/cq31>; jh1Tg ZDB-PUB-171219-3; 2 more
- utp25 (UTP25 small subunit processor component): (hypoplastic) WT + MO1-utp25 + MO6-tp53 ZDB-PUB-090217-23
- utp3 (UTP3 small subunit processome component): (decreased amount) utp3<zju8/zju8> ZDB-PUB-190219-8
- vps51 (VPS51 subunit of GARP complex): (Golgi apparatus dilated) vps51<p9emcf/p9emcf> ZDB-PUB-060412-3
- xbp1 (X-box binding protein 1): (decreased size) WT + MO3-xbp1 ZDB-PUB-201124-9
- yap1 (Yes1 associated transcriptional regulator): (decreased size) yap1<mw48/mw48> ZDB-PUB-181024-2

Further genes annotated to more specific terms (5):
- cdipt (CDP-diacylglycerol--inositol 3-phosphatidyltransferase (phosphatidylinositol synthase))
- npc2.1 (NPC intracellular cholesterol transporter 2, tandem duplicate 1)
- pax4 (paired box 4)
- pax6b (paired box 6b)
- tm4sf4 (transmembrane 4 L six family member 4)

Identifier: ZFA:0001249
Parent terms: is a anatomical entity; is a multi-tissue structure; part of pancreas
Child terms with annotated genes: pancreatic epsilon cell (3); pancreatic lobule (6)
